# MSaapppap

Organism: Caenorhabditis elegans
Source: WormBase anatomy annotations

Embryonic cell of pedigree MSaapppap.

Genes expressed here (3):
- egl-18 (Putative transcription factor egl-18): WBPaper00004833
- elt-6 (Transcription factor elt-6): WBPaper00004833
- hlh-1 (Myoblast determination protein 1 homolog): WBPaper00001358

Identifier: WBbt:0006498
Parent terms: is a body wall muscle cell from MS lineage; is a embryonic cell; is a VML muscle
